Set: EPHX1
Species: Homo sapiens
Database: Enrichr library BioPlex 2017
Set type: proteins that physically interact with the named protein or belong to its complex
Resource: http://bioplex.hms.harvard.edu/

Genes (14):
RAB34, PCDHGA5, TSPAN17, PTGER3, ENTREP1, PCDHGB4, NMUR2, SPINT2, SRPRB, TRAF1, EVA1C, KCNS3, MFSD8, CDC50A
